Organism: Canis lupus familiaris
Source: Gene Ontology annotations
Aspect: molecular function
Evidence codes: IBA biological aspect of ancestor; IEA electronic annotation

Genes annotated directly (2):
- HMGCL: enables, IEA; IBA
- HMGCLL1: enables, IEA; IBA

GO term: hydroxymethylglutaryl-CoA lyase activity
Catalysis of the reaction: (S)-3-hydroxy-3-methylglutaryl-CoA = acetoacetate + acetyl-CoA.
Identifier: GO:0004419
Parent terms: is a oxo-acid-lyase activity
